# polyamine oxidase activity (GO:0046592)

Organism: Homo sapiens
Source: miEAA, GO Annotations indirect mature

microRNAs (62):
- hsa-miR-1234-3p
- hsa-miR-1237-5p
- hsa-miR-124-3p
- hsa-miR-1245a
- hsa-miR-1286
- hsa-miR-1296-3p
- hsa-miR-136-3p
- hsa-miR-143-5p
- hsa-miR-1470
- hsa-miR-3135b
- hsa-miR-3652
- hsa-miR-3677-5p
- hsa-miR-3689d
- hsa-miR-370-5p
- hsa-miR-3714
- hsa-miR-378a-5p
- hsa-miR-4287
- hsa-miR-4317
- hsa-miR-4421
- hsa-miR-4430
- hsa-miR-4436a
- hsa-miR-4447
- hsa-miR-4460
- hsa-miR-4469
- hsa-miR-4472
- hsa-miR-4488
- hsa-miR-4503
- hsa-miR-4667-3p
- hsa-miR-4685-3p
- hsa-miR-4695-5p
- hsa-miR-4697-5p
- hsa-miR-4713-5p
- hsa-miR-4727-3p
- hsa-miR-5000-3p
- hsa-miR-548c-3p
- hsa-miR-564
- hsa-miR-5693
- hsa-miR-5699-3p
- hsa-miR-615-3p
- hsa-miR-629-3p
- hsa-miR-6499-3p
- hsa-miR-6513-3p
- hsa-miR-6755-5p
- hsa-miR-6778-3p
- hsa-miR-6790-3p
- hsa-miR-6792-5p
- hsa-miR-6806-5p
- hsa-miR-6808-5p
- hsa-miR-6821-3p
- hsa-miR-6822-3p
- hsa-miR-6846-5p
- hsa-miR-6848-5p
- hsa-miR-6851-5p
- hsa-miR-6867-3p
- hsa-miR-6893-5p
- hsa-miR-7107-5p
- hsa-miR-7113-3p
- hsa-miR-760
- hsa-miR-8057
- hsa-miR-8079
- hsa-miR-891a-3p
- hsa-miR-940
